Organism: Mus musculus
Source: miEAA, NPInter precursor

microRNAs (1):
- mmu-mir-29a

microRNA set: NONMMUG038945
